GO term: GTP cyclohydrolase II activity
Species: Nakaseomyces glabratus CBS 138
Database: Gene Ontology annotations
Description: Catalysis of the reaction: GTP + 4 H2O = 2,5-diamino-6-hydroxy-4-(5-phosphoribosylamino)-pyrimidine + formate + 3 H+ + 2 phosphate.
Identifier: GO:0003935
Parent terms: is a GTP cyclohydrolase activity
Aspect: molecular function
Evidence codes: IDA direct assay; IEA electronic annotation

Genes annotated directly (1):
- RIB1 (GTP cyclohydrolase II): enables, IDA PMID:35308400; IEA
